# middle midgut

Organism: Drosophila melanogaster
Source: FlyBase phenotype annotations (phenotypic class, or the anatomical structure affected)

Central part of the midgut. This region is acidic. The epithelium of the anterior part consists of alternating copper cells and interstitial cells. Posterior to this is a region containing large flat cells.

Genes whose perturbation gives this phenotype (1):
- Ifrd1 (Interferon-related developmental regulator 1): Ifrd1<EY11632> (conditional) PMID:32768422; Ifrd1<CA07748> (conditional) PMID:32768422

Further genes annotated to more specific terms (11):
abd-A, alpha-Spec, beta-Spec, dve, Gp93, kst, lab, Mad, mib2, pHCl-2, wg

Identifier: FBbt:00047108
Synonyms: acid zone
Parent terms: is a gut section; part of midgut
Child terms with annotated genes: embryonic/larval middle midgut (5); copper cell (9); midgut interstitial cell (5)
